Signature: Lymphoma_Golub99_50genes
Species: Homo sapiens
Database: GeneSigDB
Description: Figure 3. Genes distinguishing ALL from AML. The 50 genes most highly correlated with the ALL-AML class distinction are show 
Tissue: Lymphoma
Study organism: Human
Platform: affy_HuGeneFL
Source paper: PMID 10521349, Figure31

Genes (48):
- MYB (MYB proto-oncogene, transcription factor)
- ZYX (zyxin)
- CAT (catalase)
- FAH (fumarylacetoacetate hydrolase)
- PSMA6 (proteasome 20S subunit alpha 6)
- LGALS3 (galectin 3)
- SRGN (serglycin)
- TOP2B (DNA topoisomerase II beta)
- PPIF (peptidylprolyl isomerase F)
- SMARCA4 (SWI/SNF related BAF chromatin remodeling complex subunit ATPase 4)
- IRF2 (interferon regulatory factor 2)
- CBX1 (chromobox 1)
- LEPR (leptin receptor)
- LTC4S (leukotriene C4 synthase)
- TCF3 (transcription factor 3)
- SRP9 (signal recognition particle 9)
- CST3 (cystatin C)
- CCND3 (cyclin D3)
- CFD (complement factor D)
- DYNLL1 (dynein light chain LC8-type 1)
- RBBP4 (RB binding protein 4, chromatin remodeling factor)
- NUP88 (nucleoporin 88)
- MYL6B (myosin light chain 6B)
- ATP2A3 (ATPase sarcoplasmic/endoplasmic reticulum Ca2+ transporting 3)
- IL7R (interleukin 7 receptor)
- ITGAX (integrin subunit alpha X)
- LYZ (lysozyme)
- SQSTM1 (sequestosome 1)
- CXCL8 (C-X-C motif chemokine ligand 8)
- CD79A (CD79a molecule)
- GTF2E2 (general transcription factor IIE subunit 2)
- DHPS (deoxyhypusine synthase)
- MCL1 (MCL1 apoptosis regulator, BCL2 family member)
- ZNF22 (zinc finger protein 22)
- STOM (stomatin)
- ATP6V0C (ATPase H+ transporting V0 subunit c)
- CD33 (CD33 molecule)
- AZU1 (azurocidin 1)
- MCM3 (minichromosome maintenance complex component 3)
- LYN (LYN proto-oncogene, Src family tyrosine kinase)
- CFP (complement factor properdin)
- HOXA9 (homeobox A9)
- ACADM (acyl-CoA dehydrogenase medium chain)
- ADA (adenosine deaminase)
- STMN1 (stathmin 1)
- CYFIP2 (cytoplasmic FMR1 interacting protein 2)
- CTSD (cathepsin D)
- NFKBIA (NFKB inhibitor alpha)
